Organism: Saccharomyces cerevisiae
Source: YeastEnrichr library GO Biological Process 2018
Set type: genes annotated to a Gene Ontology biological process

Genes (22):
- FKH1 (forkhead family transcription factor FKH1)
- TAH11 (Tah11p)
- DEP1 (Rpd3L histone deacetylase complex subunit DEP1)
- MET30 (ubiquitin-binding SDF ubiquitin ligase complex subunit MET30)
- FKH2 (forkhead family transcription factor FKH2)
- SUM1 (Sum1p)
- CTI6 (Cti6p)
- SLD7 (Sld7p)
- EAF3 (Eaf3p)
- MGS1 (ssDNA-dependent ATPase MGS1)
- IPI3 (chromatin-binding/pre-rRNA-processing protein IPI3)
- MCM5 (MCM DNA helicase complex subunit MCM5)
- RCO1 (Rco1p)
- RPD3 (histone deacetylase RPD3)
- CDC6 (AAA family ATPase CDC6)
- SET2 (histone methyltransferase SET2)
- RIX1 (Rix1p)
- SIN3 (transcriptional regulator SIN3)
- RFM1 (Rfm1p)
- CDC16 (anaphase promoting complex subunit CDC16)
- IPI1 (Ipi1p)
- BRE1 (E3 ubiquitin-protein ligase BRE1)

Set: regulation of DNA-dependent DNA replication initiation (GO:0030174)
